Organism: Mus musculus
Source: Alliance of Genome Resources disease annotations
Evidence codes: IEA electronic annotation

Associated genes (1):
- Idh2 (isocitrate dehydrogenase 2 (NADP+), mitochondrial): implicated via orthology, IEA based on IDH2 (Hsa)

Disease: D-2-hydroxyglutaric aciduria 2
A D-2-hydroxyglutaric aciduria that has material basis in heterozygous mutation in IDH2 on 15q26.1.
Identifier: DOID:0111352
Synonyms: D2HGA2; IDH2-RELATED CONDITION
Parent terms: is a D-2-hydroxyglutaric aciduria; is a autosomal dominant disease
